ZBTB9 (zinc finger and BTB domain containing 9)
Homo sapiens, ChEA3 tissue library, all tissues

Content: genes co-expressed with the factor in samples of this tissue

Co-expressed genes (300):
MVK, C11orf91, KRT18P52, TLX3, RP11-768G7.1, TXNL4A, TRIM60P18, EVI5L, SERBP1, FATE1, MANEAL, DPP3, UNG, PPM1G, ALKBH6, RRS1, TMEM97, SMG8, PSMD8, SMARCD1, RPL39P34, ZW10, RPL7L1, USP42, CBX8,
NDC1, FEN1, SRSF1, ECEL1P1, PTBP1, CITED1, RBBP7, EFNB1, PRMT6, SHISA7, PARS2, AHCY, RP4-756H11.5, PGAM1, TUBB, GEMIN4, NPM3, SNRPB, BYSL, CCT6A, CDC25A, PAICS, RITA1, PRMT5, PPIA,
C1QBP, SLC39A1, MAD2L2, TRAF4, DCLRE1B, ARMC6, YDJC, SHPK, CBX1, MDK, RP11-22C11.1, RPL8, GTF3C4, ADAMTS13, WDR5, NKX1-2, PRPS1, TUFM, MEX3A, GRWD1, TSR1, SMARCB1, HNRNPC, HNRNPAB, GMNN,
CBX2, PHGDH, MRPL37, ISOC1, ILF2P1, GTF2H4, FADD, CDC6, ATP5F1B, SLC16A1, FGD1, EIF5A, CCT3, CCT7, TEDC2, RPL36P18, RBM12, HASPIN, NTHL1, MYBL2, ADRM1, IFI27L1, TUBG1, TPSP2, HNRNPF,
KIFC1, APEX2, CCT4, HMGB3, ATIC, ZNF408, HMGA1, TRIM28, RFWD3, SF3B4, SSB, CCT2, MTX1, PRMT1, CCDC86, HOXC13, MRPL10, MCM3, PPP5C, STIP1, PYCR1, LIN28A, DNAAF5, DYNC2I2, AKIRIN1,
SLC1A5, PRCC, CDCA5, ERH, RAN, XRCC6, TFG, DKC1, LSM4, TEAD4, RUVBL2, RUVBL1, PUF60, TARBP2, CDC20, PA2G4, CPSF3, MCM2, CENPV, NUP62, RCC2, NPM1, TRAP1, PPRC1, G3BP1,
TAF5L, ABCB6, PSMA7, NT5C3B, IPO4, IRX5, ZNF516, MALSU1, NONO, PSMB7, ICMT, SALL2, PDCD2, CCT5, SEPHS1, SPAG5, DHCR7, VANGL1, PHF23, RCC1, PLK1, SGO1, RRP1B, URB2, NELFE,
H2AZ1, MCM4, MCAT, THAP10, PES1, TENT5B, ACTG1, RPL15, PDCD11, ILF3, RP11-680G24.4, SDHAF1, THBS3, PHF13, TBCE, SLC29A1, INHA, SNRPC, TWNK, PSMD2, USP5, KARS1, MLF2, GNAT2, MSH2,
RBM14, EIF3C, PHB1, RPSA, NOC2L, TPBGL, NAXE, VCP, NME2, ABCF2, EIF4A3, WDHD1, DDX56, GCSH, TP53, PFAS, BEND3, CCNA2, TRMT10C, MCM5, RPN2, CCNE1, VARS1, TEX10, DCTPP1,
SACK1D, HTR7, JPT2, SLC25A3, RARRES2P1, SZRD1, NTMT1, EIF3B, MRPL12, PARP1, HSD17B10, CDC123, LIN28B, CCDC137, RP11-160C18.2, SLC5A6, SELENOH, ZNF473, ZNF48, HSPD1, MCM7, RP11-266L9.4, AMHR2, MTF2, TICRR,
MSX2, TGIF1, NUP205, PTTG1IP, E2F6, VRTN, TMPO, GOLGA2P10, NUDT15, RBPMS2, STOML2, SPINDOC, GAPDH, POP7, FZD7, RPS10, SMS, GGCT, NKX6-3, PAFAH1B3, ZMYND19, FLYWCH2, UQCRC1, KIF2C, SLC29A2,
RFC3, DNAJC11, METAP2, TUBB4B, LMNB2, HSPA8, DMAC2, RHEB, TOMM40, ILF2, CTPS1, KTI12, SQLE, BANF1, FARSA, PGM5P4, CSE1L, SPCS2, PDCD5, BUB1B, FTSJ3, HNRNPM, DDX54, IMP3, CENPH
